WAY-334598
Homo sapiens, Probes & Drugs

Targets (5):
- ALDH1A1 (aldehyde dehydrogenase 1 family member A1): biochemical pActivity 4.6
- RORC (RAR related orphan receptor C): biochemical pActivity 5.25
- LMNA (lamin A/C): biochemical pActivity 4.45
- AMPC: biochemical pActivity 5.65
- SMN1 (survival of motor neuron 1, telomeric): biochemical pActivity 5.5
